Compound: PD178562
Species: Homo sapiens
Database: Probes & Drugs

Targets (8):
- PRKCD (protein kinase C delta): biochemical pActivity 6.16
- PRKCQ (protein kinase C theta): biochemical pActivity 6.16
- PRKCE (protein kinase C epsilon): biochemical pActivity 6.16
- PRKCA (protein kinase C alpha): biochemical pActivity 6.16
- PRKCB (protein kinase C beta): biochemical pActivity 6.16
- PRKCZ (protein kinase C zeta): biochemical pActivity 6.16
- PRKCH (protein kinase C eta): biochemical pActivity 6.16
- PRKCG (protein kinase C gamma): biochemical pActivity 6.16
